Regulon: NST1 binding targets (part 2 of 2)
Species: Arabidopsis thaliana
Database: Plant Cistrome DAP-seq (O'Malley et al. 2016)
Family: NAC
Product: NAC (No Apical Meristem) domain transcriptional regulator superfamily protein
GEO sample: GSM1925590
Assay: DAP-seq on PCR-amplified, unmethylated leaf genomic DNA
Peaks: 13426
Target rule: peak summit from 1,000 bp upstream to 200 bp downstream of the gene start

Genes with a peak near their start, continued:
AT4G04260, AT4G04315, AT4G04360, AT4G04404, AT4G04730, AT4G04957, AT4G04972, AT4G04980, AT4G05240, AT4G05260, AT4G05265, AT4G05270, AT4G05310, AT4G05380, AT4G05494, AT4G05497, AT4G05540, AT4G08160, AT4G08280, AT4G08310, AT4G08351, AT4G08360, AT4G08530, AT4G08555, AT4G08640,
AT4G08730, AT4G08740, AT4G08760, AT4G08910, AT4G09070, AT4G09100, AT4G09120, AT4G09130, AT4G09300, AT4G09440, AT4G09630, AT4G09647, AT4G09940, AT4G09965, AT4G09970, AT4G10010, AT4G10210, AT4G10290, AT4G10330, AT4G10370, AT4G10430, AT4G10507, AT4G10510, AT4G10596, AT4G10820,
AT4G10925, AT4G11410, AT4G11560, AT4G11570, AT4G11580, AT4G11590, AT4G11655, AT4G11680, AT4G11690, AT4G11700, AT4G11910, AT4G12065, AT4G12170, AT4G12190, AT4G12600, AT4G12735, AT4G12750, AT4G13190, AT4G13200, AT4G13210, AT4G13220, AT4G13505, AT4G13620, AT4G13710, AT4G13840,
AT4G13918, AT4G14190, AT4G14225, AT4G14226, AT4G14358, AT4G14530, AT4G14615, AT4G14780, AT4G14990, AT4G15040, AT4G15050, AT4G15150, AT4G15810, AT4G15820, AT4G16030, AT4G16050, AT4G16060, AT4G16180, AT4G16190, AT4G16220, AT4G16230, AT4G16235, AT4G16355, AT4G16380, AT4G16410,
AT4G16490, AT4G16720, AT4G16745, AT4G16770, AT4G16790, AT4G16930, AT4G17000, AT4G17080, AT4G17210, AT4G17260, AT4G17270, AT4G17560, AT4G17700, AT4G17713, AT4G17780, AT4G17990, AT4G18080, AT4G18090, AT4G18100, AT4G18230, AT4G18450, AT4G18490, AT4G18501, AT4G18540, AT4G18900,
AT4G19006, AT4G19360, AT4G19370, AT4G19400, AT4G19570, AT4G19720, AT4G19820, AT4G19830, AT4G20095, AT4G20190, AT4G20200, AT4G20250, AT4G20290, AT4G20420, AT4G20430, AT4G20820, AT4G20860, AT4G21240, AT4G21250, AT4G21260, AT4G21366, AT4G21700, AT4G21705, AT4G21770, AT4G21780,
AT4G21970, AT4G22110, AT4G22240, AT4G22250, AT4G22265, AT4G22320, AT4G22470, AT4G22530, AT4G22560, AT4G22592, AT4G22754, AT4G22758, AT4G22840, AT4G22850, AT4G23330, AT4G23460, AT4G23470, AT4G23493, AT4G23510, AT4G23780, AT4G23870, AT4G23900, AT4G24015, AT4G24025, AT4G24030,
AT4G24070, AT4G24170, AT4G24231, AT4G24265, AT4G24420, AT4G24430, AT4G25070, AT4G25090, AT4G25770, AT4G25780, AT4G25845, AT4G26310, AT4G26370, AT4G26375, AT4G26380, AT4G26460, AT4G26580, AT4G26582, AT4G26790, AT4G26880, AT4G26960, AT4G27350, AT4G27360, AT4G27395, AT4G27875,
AT4G27880, AT4G27900, AT4G28030, AT4G28140, AT4G28150, AT4G28160, AT4G28200, AT4G28290, AT4G28330, AT4G28370, AT4G28405, AT4G28430, AT4G28450, AT4G28460, AT4G28480, AT4G28790, AT4G29030, AT4G29110, AT4G29420, AT4G29450, AT4G29710, AT4G29770, AT4G29905, AT4G29950, AT4G30020,
AT4G30030, AT4G30040, AT4G30050, AT4G30260, AT4G30310, AT4G30330, AT4G30350, AT4G30650, AT4G30872, AT4G31010, AT4G31070, AT4G31170, AT4G31200, AT4G31250, AT4G31265, AT4G31320, AT4G31460, AT4G31510, AT4G31615, AT4G31620, AT4G31660, AT4G31810, AT4G32020, AT4G32080, AT4G32440,
AT4G32785, AT4G32790, AT4G32800, AT4G32924, AT4G32930, AT4G32970, AT4G33040, AT4G33150, AT4G33170, AT4G33280, AT4G33400, AT4G33490, AT4G33560, AT4G33610, AT4G33780, AT4G33920, AT4G33970, AT4G34170, AT4G34215, AT4G34220, AT4G34330, AT4G34360, AT4G34560, AT4G34730, AT4G34780,
AT4G34930, AT4G34950, AT4G35030, AT4G35335, AT4G35510, AT4G35670, AT4G35710, AT4G35985, AT4G36120, AT4G36130, AT4G36170, AT4G36180, AT4G36190, AT4G36420, AT4G36510, AT4G36560, AT4G36580, AT4G36610, AT4G36680, AT4G36790, AT4G36860, AT4G36988, AT4G37022, AT4G37080, AT4G37170,
AT4G37175, AT4G37295, AT4G37409, AT4G37510, AT4G37660, AT4G37710, AT4G37820, AT4G37860, AT4G38010, AT4G38050, AT4G38052, AT4G38090, AT4G38092, AT4G38100, AT4G38350, AT4G38552, AT4G38560, AT4G38640, AT4G38650, AT4G38825, AT4G38840, AT4G38870, AT4G39020, AT4G39110, AT4G39290,
AT4G39300, AT4G39320, AT4G39345, AT4G39360, AT4G39530, AT4G39630, AT4G39670, AT4G39700, AT4G39760, AT4G39838, AT4G39840, AT4G39952, AT4G40000, AT4G40085, AT59, AT5G01030, AT5G01070, AT5G01120, AT5G01460, AT5G01734, AT5G01740, AT5G01890, AT5G02000, AT5G02170, AT5G02210,
AT5G02385, AT5G02460, AT5G02590, AT5G02640, AT5G02830, AT5G02960, AT5G02970, AT5G02980, AT5G03350, AT5G03360, AT5G03450, AT5G03452, AT5G03580, AT5G03590, AT5G03668, AT5G03810, AT5G04000, AT5G04010, AT5G04267, AT5G04386, AT5G04480, AT5G04730, AT5G04830, AT5G04910, AT5G05020,
AT5G05250, AT5G05370, AT5G05750, AT5G05880, AT5G05900, AT5G05910, AT5G05945, AT5G05985, AT5G06010, AT5G06220, AT5G06450, AT5G06590, AT5G06790, AT5G07090, AT5G07135, AT5G07160, AT5G07340, AT5G07600, AT5G07610, AT5G07810, AT5G07910, AT5G08090, AT5G08110, AT5G08250, AT5G08340,
AT5G08390, AT5G09280, AT5G09290, AT5G09480, AT5G09560, AT5G09620, AT5G09710, AT5G09770, AT5G09820, AT5G09840, AT5G09850, AT5G10210, AT5G10570, AT5G10580, AT5G10620, AT5G10660, AT5G10690, AT5G10695, AT5G10770, AT5G10820, AT5G10830, AT5G11027, AT5G11325, AT5G11480, AT5G11490,
AT5G11820, AT5G11830, AT5G11930, AT5G11960, AT5G11990, AT5G12100, AT5G12110, AT5G12236, AT5G12300, AT5G13340, AT5G13350, AT5G13440, AT5G13845, AT5G13880, AT5G14011, AT5G14360, AT5G14470, AT5G14510, AT5G14550, AT5G14560, AT5G14602, AT5G14610, AT5G14690, AT5G14700, AT5G14890,
AT5G14980, AT5G14990, AT5G14995, AT5G15050, AT5G15570, AT5G15640, AT5G15690, AT5G15750, AT5G16070, AT5G16090, AT5G16120, AT5G16300, AT5G16360, AT5G16420, AT5G16610, AT5G16680, AT5G16810, AT5G16870, AT5G16880, AT5G17090, AT5G17350, AT5G17380, AT5G17650, AT5G17730, AT5G17830,
AT5G17847, AT5G17850, AT5G17980, AT5G18030, AT5G18090, AT5G18160, AT5G18220, AT5G18420, AT5G18755, AT5G18780, AT5G18850, AT5G18910, AT5G18920, AT5G18970, AT5G19025, AT5G19050, AT5G19473, AT5G19580, AT5G19670, AT5G19850, AT5G19860, AT5G19880, AT5G20080, AT5G20160, AT5G20260,
AT5G20310, AT5G20440, AT5G20600, AT5G20610, AT5G20660, AT5G20885, AT5G22190, AT5G22210, AT5G22545, AT5G22660, AT5G22788, AT5G22791, AT5G22850, AT5G23130, AT5G23170, AT5G23180, AT5G23280, AT5G23535, AT5G23550, AT5G24000, AT5G24010, AT5G24040, AT5G24080, AT5G24180, AT5G24316,
AT5G24390, AT5G24510, AT5G24810, AT5G24820, AT5G24870, AT5G24879, AT5G24880, AT5G24940, AT5G25040, AT5G25050, AT5G25102, AT5G25170, AT5G25320, AT5G25330, AT5G25340, AT5G25420, AT5G25430, AT5G25470, AT5G25475, AT5G25490, AT5G25550, AT5G25560, AT5G25920, AT5G25930, AT5G26080,
AT5G26100, AT5G26114, AT5G26130, AT5G26180, AT5G26250, AT5G26330, AT5G26640, AT5G26670, AT5G26731, AT5G26740, AT5G27010, AT5G27220, AT5G27310, AT5G27550, AT5G27560, AT5G27850, AT5G27920, AT5G27945, AT5G28010, AT5G28190, AT5G28237, AT5G28320, AT5G28823, AT5G33370, AT5G33421,
AT5G35160, AT5G35610, AT5G35631, AT5G35640, AT5G35660, AT5G35730, AT5G35740, AT5G35760, AT5G35950, AT5G36080, AT5G36240, AT5G36260, AT5G36280, AT5G37000, AT5G37050, AT5G37140, AT5G37160, AT5G37200, AT5G37210, AT5G37220, AT5G37310, AT5G37320, AT5G37420, AT5G37430, AT5G37540,
AT5G37860, AT5G37920, AT5G38000, AT5G38240, AT5G38250, AT5G38270, AT5G38386, AT5G38390, AT5G38396, AT5G38490, AT5G38500, AT5G38550, AT5G38610, AT5G38700, AT5G38720, AT5G38850, AT5G38940, AT5G39230, AT5G39380, AT5G39390, AT5G39430, AT5G39450, AT5G39460, AT5G39910, AT5G39940,
AT5G40140, AT5G40180, AT5G40400, AT5G40470, AT5G40720, AT5G40750, AT5G40880, AT5G41110, AT5G41170, AT5G41250, AT5G41510, AT5G41530, AT5G41550, AT5G41750, AT5G41765, AT5G41774, AT5G41780, AT5G42010, AT5G42050, AT5G42203, AT5G42210, AT5G42223, AT5G42490, AT5G42510, AT5G42570,
AT5G42850, AT5G43020, AT5G43190, AT5G43400, AT5G43440, AT5G43450, AT5G43455, AT5G43460, AT5G43520, AT5G43560, AT5G44065, AT5G44300, AT5G44345, AT5G44360, AT5G44375, AT5G44380, AT5G44390, AT5G44400, AT5G44440, AT5G44550, AT5G44770, AT5G44950, AT5G44960, AT5G44990, AT5G45020,
AT5G45440, AT5G45573, AT5G45630, AT5G45745, AT5G45990, AT5G46105, AT5G46270, AT5G46440, AT5G46460, AT5G46490, AT5G46530, AT5G46640, AT5G46660, AT5G46710, AT5G46820, AT5G46920, AT5G47000, AT5G47180, AT5G47190, AT5G47306, AT5G47440, AT5G47455, AT5G47510, AT5G47590, AT5G48205,
AT5G48210, AT5G48240, AT5G48310, AT5G48370, AT5G48385, AT5G48440, AT5G48500, AT5G48510, AT5G48605, AT5G48690, AT5G48710, AT5G48730, AT5G48750, AT5G48940, AT5G49060, AT5G49280, AT5G49320, AT5G49350, AT5G49640, AT5G49860, AT5G49900, AT5G50230, AT5G50290, AT5G50340, AT5G50500,
AT5G51110, AT5G51260, AT5G51470, AT5G51840, AT5G51890, AT5G52270, AT5G52330, AT5G52390, AT5G52410, AT5G52420, AT5G52480, AT5G52490, AT5G52550, AT5G52552, AT5G52680, AT5G52700, AT5G52780, AT5G52990, AT5G53020, AT5G53100, AT5G53380, AT5G53490, AT5G53635, AT5G53640, AT5G53650,
AT5G53700, AT5G53770, AT5G53895, AT5G53960, AT5G54365, AT5G54370, AT5G54375, AT5G54460, AT5G54760, AT5G54820, AT5G54850, AT5G54855, AT5G54930, AT5G54940, AT5G55050, AT5G55055, AT5G55060, AT5G55110, AT5G55150, AT5G55290, AT5G55350, AT5G55830, AT5G55840, AT5G55950, AT5G55970,
AT5G55980, AT5G56120, AT5G56400, AT5G56452, AT5G56520, AT5G56530, AT5G56560, AT5G56690, AT5G56820, AT5G56890, AT5G57060, AT5G57080, AT5G57200, AT5G57270, AT5G57345, AT5G57410, AT5G57510, AT5G57700, AT5G57730, AT5G57760, AT5G57820, AT5G57960, AT5G57970, AT5G58000, AT5G58110,
AT5G58120, AT5G58300, AT5G58390, AT5G58412, AT5G58450, AT5G58720, AT5G58820, AT5G58980, AT5G58990, AT5G59050, AT5G59055, AT5G59060, AT5G59070, AT5G59250, AT5G59540, AT5G59960, AT5G60060, AT5G60070, AT5G60080, AT5G60310, AT5G60320, AT5G60330, AT5G60335, AT5G60520, AT5G60530,
AT5G60610, AT5G60615, AT5G60650, AT5G60710, AT5G60805, AT5G60820, AT5G61050, AT5G61110, AT5G61340, AT5G61510, AT5G61890, AT5G62150, AT5G62340, AT5G62420, AT5G62580, AT5G62780, AT5G62840, AT5G62900, AT5G62970, AT5G63020, AT5G63690, AT5G64010, AT5G64030, AT5G64090, AT5G64110,
AT5G64130, AT5G64220, AT5G64450, AT5G64460, AT5G64500, AT5G64640, AT5G64780, AT5G64855, AT5G65030, AT5G65130, AT5G65180, AT5G65290, AT5G65305, AT5G65687, AT5G65820, AT5G65910, AT5G65920, AT5G66050, AT5G66150, AT5G66180, AT5G66390, AT5G66540, AT5G66790, AT5G66810, AT5G66960,
AT5G67040, AT5G67140, AT5G67220, AT5G67340, AT5G67410, AT5G67430, AT5G67455, AT5G67540, AT5G67630, AT5G67640, ATAB2, ATAN11, ATAUX2-11, ATB BETA, ATBRXL2, ATDUF1, ATG18B, ATHB13, AtIPCS3, ATK3, ATL1F, ATL43, ATL63, ATLIG4, ATMAP65-6,
ATOEP16-4, ATOZI1, ATPMEPCRD, ATPXG2, ATRER1A, AtRZ-1b, ATSRL1, ATSTE14B, ATTRX4, ATUBC2-1, ATXR2, AUD1, AUR3, B160, BAC2, BAG1, BAG2, BAM5, BAM6, BAP2, BAT1, BBD1, BBX10, BBX9, BCS1,
BG5, BGAL12, BGAL16, BGAL17, BGAL8, BGAL9, BGLU1, BGLU16, BGLU31, BGLU46, BHLH100, BHLH101, BHLH32, BHLH92, BI1, BIG, BIGYIN, BIO1, BIR6, BLH11, BLH3, BLH5, BLOS1, BLT, BME3,
BON1, BOR5, BPC6, BPG2, BPS1, BPS3, BRH1, BSK8, BT1, BUB3.2, BUBR1, BUG22, BXL2, BZIP49, bZIP6, bZIP68, bZIP7, C/VIF1, C2, CA2, CAB3, CAM3, CAM6, CAN, CAO,
CARA, CASP1, CAT2, CAT4, CAT9, CAX6, CB5-C, CBF2, CBL, CBL3, CBL7, CBL8, CBSX3, CCD8, CCH, CCL, CDC20.5, CDC25, CDG1, CDKB2;1, CDKC;1, CDPK2, CDS5, CDSP32, CEL5,
CEN2, CEP3, CER7, CERK1, CES101, CESA4, CESA9, CF9, CHI, CHLM, CHR1, CHX21, CHX24, CHX3, CHX6A, CID12, CID4, CID6, CID7, CIP1, CIP111, CIP4, CIPK17, CIPK18, CIPK19,
CIPK26, CIPK3, CKB3, ckl12, CKL6, CKS, CLE1, CLE10, CLE12, CLE16, CLE18, CLE20, CLE22, CLE41, CLE9, CLL1, CLPB3, CLPS5, CML30, CNGC15, CNGC16, CNGC7, COBL10, COBL11, COBL6,
COPT5, CP12-2, cpHsc70-2, CPK14, CPK16, CPK24, CPK25, CPK26, CPK29, CPK5, CPL2, CPL5, CPNIFS, CPSF100, cPT5, cPT6, cPT8, CRD1, CRF5, CRF6, CRF8, CRK11, CRK12, CRK13, CRK14,
CRK15, CRK16, CRK26, CRK27, CRK30, CRK31, CRK36, CRK40, CRK7, CRK8, CRL, CRR28, CRR6, CRT1b, CRTISO, CRY2, CSD3, CSI1, CSLB01, CSLB02, CSLB03, CTL2, CUL3B, CW14, CXE18,
CXE20, CXE5, CXIP1, CXXS2, CYC1BAT, CYCA3;3, CYCD5;1, CYCD7;1, cycp3;1, CYCP4;3, CYL1, CYP702A3, CYP704A1, CYP704B1, CYP705A22, CYP705A28, CYP706A3, CYP706A7, CYP707A2, CYP710A1, CYP710A3, CYP718, CYP71A23, CYP71A25, CYP71B13,
CYP71B2, CYP71B23, CYP71B34, CYP71B38, CYP71B4, CYP71B9, CYP76C2, CYP76G1, CYP78A6, CYP83B1, CYP86A2, CYP86C2, CYP86C3, CYP88A3, CYP89A6, CYP89A7, CYP89A9, CYP96A1, CYP96A11, CYP96A14P, CYP96A2, CYP96A4, CYP96A5, CYSB, CYTC6A,
DAA1, DAN1, DAR2, DAR5, DAR7, DAZ1, DAZ2, DBE1, DBP1, DBR1, DCAF1, DCL4, DCP1, DEG3, DEG9, DEP, DFB, DG1, DGAT2, DGAT3, DGK3, DGK5, DGS1, DHAR2, DHDPS2,
DIN9, DIP2, DIR6, DJ1A, DL1, DL3, DMR6, DOF2, DOF4.7, DOX1, DPB, DPD1, DPE1, DREB19, DREB2A, DREB2B, DREB2C, DRH1, DRP4A, DRP4C, DRP5A, DRT112, DSS1(V), DUF4, DUO3,
DUR, DVL21, DWA2, DXPS1, DYT1, EBS3, EC1.2, EC1.3, ECA4, ECH2, ECHIA, ECT8, EDA12, EDA24, EDA30, EDA31, EDA35, EDA5, EDD1, EGL3, EIF4A1, eIF6B, EIR1, ELF5A-3, ELP6,
emb1027, EMB1270, emb1273, emb1473, EMB1865, EMB2217, EMB2271, emb2394, emb2444, emb2731, EMB2758, EMB2766, EMB3006, EMB3111, EMB3113, EMB3123, EMB3137, EMF1, ENDO5, ENO1, ENODL14, ENODL16, ENODL17, ENODL18, ENODL20,
ENODL3, ENODL4, ENODL6, ENODL9, EPC1, EPR1, ERCC1, ERD7, ERF1-3, ERF2, ERF53, ERF71, ERF8, ERH3, ERL1, ERL2, ERO1, ESK1, ESP, ETG1, EXO70A2, EXO70C2, EXO70G2, EXO70H1, EXO70H6,
EXPA10, EXPA12, EXPA14, EXPA24, EXPA4, EXPA5, EXPA6, EXPA7, EXPB2, F8H, FAB1B, FAB1C, FAD5, FAP1, FAP3, FBA8, FBD1, FBH4, FBP7, FC2, FDM3, FEY, FEZ, FH3, FHY1,
FIM1, FIP2, FKBP13, FLA12, FLA17, FLA9, FLK, FLS2, FLS5, FNR1, FRA1, FRD3, FRO8, FRS12, FRS7, FRS8, FTA, ftsh10, FUM2, FUS12, FUT11, FY, G18F, G3Pp2, G4,
GAD2, GAD5, GAE3, GALS1, GALS2, GAMMA-VPE, GAMT1, GATA12, GATA16, GATA23, GATA5, GATL3, GAUT10, GAUT12, GAUT14, GAUT9, GBF2, GCL2, GDC1, GDI1, GDPD2, GDU2, GER1, GEX1, GEX3,
GFAT, GGH3, GGPS2, GGPS6, GGT1, GH9A1, GH9B15, GH9B16, GH9B6, GL2, GlcNAc1pUT2, GLE1, GLIP1, GLN1.3, GLN1;4, GLP10, GLP4, GLR2.4, GLR3.4, GLTP1, GLTP2, GLX2-4, GLYI7, GLYI8, GLYR2,
GME, GNA1, GNL1, GPAT1, GPAT5, GPAT9, GPX2, GRH1, GRIK1, GRL, GRP-3, GRP19, GRP2B, GRP4, GRP5, GRXC1, GRXS13, GSL04, GSL09, GSNAP, GSTF12, GSTF4, GSTF7, GSTU14, GSTU18,
GSTU2, GSTU22, GSTU24, GSTU25, GSTU7, GTE3, GTG1, GTR1, GulLO6, GulLO7, GUS2, GUT15, GUT2, GXM3, HA7, HA8, HAC12, HAI1, HB-1, HB16, HB2, HB23, HB30, HCD1, HCEF1,
HCF173, HDA18, HDG7, HDH, HDR, HDS, HEMA2, HEMA3, hemf2, HGL1, HGO, HIPP21, HIR1, HIR2, HIS1-3, HIS4, HLS1, HMA2, HMGB3, HMT-1, HO4, HOG1, HOL2, Hop2, HOS3-1,
HRD, HSBP, HSF4, HSFA3, HSFA7A, HSFB4, HSL1, HT1, HUB1, HVA22J, HWI1, HWS, IAA10, IAA11, IAA18, IAA20, IAA29, IAA31, IAR3, IAR4, IBH1, ICK1, ICK5, ICL, IDA,
IDH-IV, IDH-V, IDH1, IDL1, ILL5, ILR2, IMPA-1, iPGAM2, IPMI2, IPP2, IPT2, IQD10, IQD13, IQD18, IQD19, iqd2, IQD20, IQD26, IQD3, IQD30, IQD31, iqd33, IQD5, IRT3, IRX1,
IRX14, IRX14-L, IRX15-L, IRX3, IRX6, ISI1, ISU1, JAC1, KAC2, KCS15, KCS6, KEU, KINESIN-13A, KLCR1, KLCR3, KNAT7, KOB1, KPL, KRP6, KT1, LAC17, LAC6, LAC7, LAG13, LAS,
LBD1, LBD19, LCB1, LCBK1, LCD, LCR, LCR19, LCR2, LCR31, LCR32, LCR38, LCR50, LCR54, LCR55, LCR56, LCR60, LCR76, LEP, LHCA2, LHCB2.3, LHT7, LHY, LIF2, LIL3:2, LIN2,
LIS, LOG2, LOG5, LOL1, LON4, LOX5, LPLAT2, LPPbeta, LpxD2, LRE, LRX1, LSF1, LSMT-L, LTL1, LTP5, LUL2, LUL4, MAC5B, MAN1, MAP1B, MAP2B, MAP65-2, MAP65-8, MAP65-9, MAP70-5,
MAPKKK21, MAPKKK5, MBD9, MBF1A, MBR1, MC2, MC6, MC9, MCCA, MCM5, MEA, MEB1, MEE23, MEE27, MEE48, MEE51, MEE66, MEF18, MES1, MES10, MES19, MGD1, MGP, MGP4, MHK,
MIF3, MIOX2, MIR156h, MIR164a, MIR166d, MIR167c, MIR168a, MIR169h, MIR172d, MIR319a, MIR393b, MIR397a, MIR398a, MIR398c, MIR399c, MIR416, MIR418, MIR426, MIR777, MIR822, MIR827, MIR834, MIR844, MIR847, MIR851,
MKK5, MKK8, ML3, MLO13, MLP-300B, MMD1, mMDH1, MMH-1, MMZ1, MNP, MOP10, MORF4, MOS2, MPK1, MPK16, MPK17, MPK20, MPK4, MPK5, MPK7, MRPL11, MS2, MSL5, MSL6, MSR1,
MSRB8, MSS1, MTM1, MTP11, MUB6, MUR3, MYB119, MYB120, MYB14, MYB26, MYB46, MYB49, MYB83, MYB88, MYB97, NAC004, NAC006, NAC010, NAC011, NAC023, NAC032, NAC041, NAC042, NAC046, NAC050,
NAC052, NAC053, NAC058, NAC060, NAC070, NAC073, NAC077, NAC083, NAC088, NAC094, NAC2, NACA3, NACA5, NAF1, NAKR3, NAP, NAP7, NAPRT1, NAT7, NATA1, NCED9, NDB2, NdhT, NDL3, NDP1,
Nek7, NF-YA10, NF-YA2, NF-YA3, NF-YB3, NF-YB5, NF-YB8, NFD1, NFD3, NFD4, NFU5, NFXL1, NHL1, NHL25, NHL3, NIA1, NIK1, NIMIN1, NIP2, NMT1, NOL, NPC4, NPR3, NRAMP2, NRAMP6,
NRP1, NRPB12, NRPB6B, NRPD1A, NRPD7, NRT1.7, NRT2.6, NSL1, NSP3, NTL, NTMC2T6.2, NUDT8, NYC1, OEP16-3, OEP6, OFP17, OFP3, OFP4, OFP8, OFP9, OLEO2, OPR2, OPT2, OPT3, OPT5,
ORC3, ORP4B, OTP80, OTP86, OZF2, p24delta5, PAB1, PAB4, PAB6, PAH2, PAHX, PAM1, PAO3, PAP1, PAP10, PAP18, PAP22, PAP28, PAP6, PAP9, PARG2, PBL1, PCAP1, PCR11, PDE135,
PDE247, PDE327, PDE337, PDH-E1 BETA, PDK1, PDLP1, PDLP7, PDLP8, PDV2, PDX1.2, PE11, PELPK2, PEPC1, PER64, PERK11, PERK14, PERK4, PERK9, PEX11D, PFI, PFK6, PFK7, PGM3, PGSIP1, PGSIP3,
PHB4, PHB5, PHB7, PHE1, PHOT1, Phox4, PHR1, PHS1, PHS2, PHT1;5, PHYA, PI, PI4K GAMMA 1, PIF4, PIF7, PIMT1, PIMT2, PIPK11, PIR121, PIRL3, PIRL6, PKS2, PKT4, PLA2-GAMMA, PLDALPHA3,
PLDGAMMA3, PLIM2b, PLL4, PLL5, PLP8, PLSP1, PLT2, PMDH2, PMT1, PnsL1, PnsL2, POM1, POP2, PP2-A3, PP2-B1, PP2-B10, PP2-B11, PP2-B8, PP2C5, PPa3, PPa5, PPR336, PQL3, PRA1.A2, PRA1.B2,
PRA1.B3, PRA1.B4, PRA8, PRB1, PrfB3, PRMT10, PRMT6, PRN, PROPEP5, ProT3, PRPL11, PRX52, PRXCA, PSAE-1, PSB28, PSBO2, PSD2, PSF2, PSKR2, PSP, PTAC16, PTAC2, PTB3, PTEN1, PTR1,
PTR5, PUB12, PUB17, PUM19, PUM21, PUM22, PUM24, PUP1, PUP6, PUR7, PUX2, PWD, PXY, PYD4, PYL2, PYL3, QQS, RAB1A, RAB28, RABA1g, RABC2A, RABG3B, RABG3d, RABG3E, RAC2,
RALF23, RALFL19, RALFL20, RALFL24, RALFL32, RALFL5, RALFL7, RAN-1, RANGAP1, RAP2.4, RAS1, RBE, RBL, RBL4, RCI2A, RD2, RDUF1, RECA3, REM22, RFC1, RFC3, RGF2, RGP3, RGS1, RGTA2,
RHL41, RHS16, RHS19, RIC3, RIC5, RID2, RIN1, RING1, RK1, RK3, RKD4, RL5, RL6, RLK, RLK1, RLM1, RLM3, RLP12, RLP20, RLP21, RLP23, RLP30, RLP36, RLP40, RLP47,
RLP54, RLP55, RLP7, RMR1, RNS3, ROC4, ROD1, ROP1, ROPGAP3, ROPGEF1, ROPGEF10, ROPGEF3, ROPGEF5, ROPGEF7, ROPGEF9, ROT3, RPC14, RPD1, RPK2, RPL, RPL24A, RPN12b, RPN1B, RPS10B, RPS14,
RPS5, RPS6, RPT5A, RPT5B, RR16, RR17, RR18, RR20, RRA3, RRP41, RS31a, RTFL10, RTFL11, RTFL19, RTFL2, RTFL9, RTM2, RTM3, RTNLB13, RUB1, RUG3, RUS2, RUS6, RUXF, RWA1,
SAH7, SAL2, SAMBA, SARA1A, SAT32, SAUR15, SAUR20, SAUR26, SAUR29, SBTI1.1, SCAMP4, SCE1, SCL33, SCPL15, scpl20, scpl28, scpl29, SCPL45, SCPL7, SCRL12, SCRL13, SCRL14, SCRL20, SCRL23, SCRL26,
SCRL27, SCY1, SDG16, SDG38, SDH1-2, SDP1-LIKE, SEC15A, SERAT2;1, SGR2, SGR5, SHH1, SHN1, SHOT1, SIP1, SIP4, SIS3, SK13, SK2, SK21, SK6, SK7, SKIP1, SKOR, sks14, sks16,
sks18, SLAH1, SLK2, SLK3, SMAP2, SMB, smB, SmD3, SMO1-2, SNC1, SNI1, SNL1, SnRK1.3, SNRK2-8, SNRK2.9, SP1L5, SPDS3, SPK1, SPL2, SPL5, SPL7, SPO11-2, SPP1, SPP2, SPPL1,
SPPL2, SPPL5, SPT, SQS2, SR30, SRF4, SRP2, SRS, SS3, SS4, SSL1, ST2A, STM, STP12, STP4, STP6, SUC5, SUC6, SUC7, SUC9, SUT2, SUVR2, SVL4, SWEET12, SYD,
SYP112, SYP52, SYTB, SYTD, TAF11b, TAF14, TAF7, TAPX, TAS3, TASIR-ARF, TBL13, TBL14, TBL19, TBL24, TBL3, TBL33, TBP1, TCH2, TCH4, TCX2, TDR1, TDX, TES, TET13, TET14,
TET16, TGA7, TGA9, TGG2, THA1, THFS, THH1, THO1, THO7, Tic20-IV, Tic62, TIM10, TIM13, TIM17-1, TIM50, TLP3, TMAC2, TMK1, TMN6, TMT1, TOC33, TOC64-V, Toc90, TON1A, TOP1BETA,
TPI, TPL, TPP2, TPPG, TPR12, TPR13, TPR8, TPS02, TPS10, TPX1, TPX2, TRA2, TRANS11, TRFL1, TRFL4, TRFL8, TRIP-1, TRM14, TRM3, TRM30, TRM31, TRM34, TRM4, TRM6, TRM82,
TRN2, TRP1, TRXF2, TRZ1, TSM1, TSO1, TTG2, TTN8, TUA2, TUA4, TUB4, TUB6, TY1, U1A, U2.2, U2.3, U49.1, U6-1, U6-26, U6-29, UBA 2, UBC29, UBC30, UBC33, UBP18,
UBP1B, UBP6, UBQ10, UBQ11, UBQ12, UBQ9, UCP2, UCP3, UGD1, UGD2, UGE1, UGE3, UGP1, UGT71C2, UGT73B3, UGT73C6, UGT74B1, UGT74D1, UGT76C1, UGT76D1, UGT85A1, UGT85A4, UGT89B1, ULI3, UMAMIT22,
UMAMIT27, UMAMIT28, UMAMIT3, UMAMIT33, UMAMIT36, UMAMIT42, UNE12, UNE14, UNE9, UPF3, UPI, UPS1, URH2, USP, UXS3, UXS5, UXS6, VAB2, VAG2, VAMP721, VAMP724, VAMP726, VAP27-1, VCL1, VEL1,
VIM5, VOZ2, VPS34, VPS35A, VPS46.1, VPS46.2, VPS9B, VSR5, VSR6, VSR7, WAG1, WAK2, WAK3, WAK5, WAKL5, WDL1, WHY1, WIH1, WIH3, WLIM1, WNK5, WOX11, WOX5, WPP1, WR3,
WRKY11, WRKY17, WRKY20, WRKY25, WRKY49, WRKY50, WRKY75, XERICO, XIC, XIE, XIF, XIP1, XLG1, XLG2, XPB1, XRCC3, XSP1, XTH10, XTH17, XTH18, XTH19, XTH21, XXT4, XYLT, XYP1,
YKT61, YLMG1-2, YSL2, YUC4, YUC8, ZAT7, ZCF125, ZCF37, ZFP11, ZIP7, ZPR2
